Organism: Sus scrofa
Source: Gene Ontology annotations
Aspect: molecular function
Evidence codes: IBA biological aspect of ancestor; IEA electronic annotation

Genes annotated directly (1):
- ABCC1 (ATP binding cassette subfamily C member 1): enables, IBA; IEA

Further genes annotated to more specific terms (157):
A0A8W4FIG0, ABCB11, ABCC11, ABCC2, ABCD1, ABCD2, ABCD3, ABCD4, ABCG2A, CTNS, FABP4, GRIA1, GRIA2, GRIA3, GRIA4, GRID1, GRID2, GRIK2, GRIK3, GRIK5, GRIN1, GRIN2A, GRIN2B, GRIN2C, GRIN2D,
GRIN3A, GRIN3B, LOC100156775, LOC100156854, LOC100522735, LOC100523609, LOC100523732, LOC100628233, MFSD12, MFSD2A, MPC1, MPC1L, MPC2, Q15B89, SFXN1, SFXN3, SLC10A1, SLC10A2, SLC10A3, SLC10A4, SLC10A6, SLC13A2, SLC13A5, SLC15A4, SLC16A1,
SLC16A10, SLC16A11, SLC16A12, SLC16A13, SLC16A14, SLC16A3, SLC16A4, SLC16A5, SLC16A6, SLC16A7, SLC16A8, SLC16A9, SLC17A5, SLC17A6, SLC17A7, SLC17A8, SLC1A1, SLC1A2, SLC1A3, SLC1A4, SLC1A5, SLC1A6, SLC1A7, SLC22A13, SLC22A2,
SLC22A6, SLC22A7, SLC23A1, SLC23A2, SLC25A1, SLC25A10, SLC25A11, SLC25A12, SLC25A13, SLC25A15, SLC25A21, SLC25A22, SLC25A26, SLC25A38, SLC25A44, SLC25A45, SLC26A1, SLC26A10, SLC26A2, SLC26A3, SLC26A4, SLC26A5, SLC26A6, SLC26A7, SLC26A8,
SLC26A9, SLC27A1, SLC27A4, SLC27A5, SLC27A6, SLC2A1, SLC32A1, SLC35D1, SLC35D2, SLC35G1, SLC36A1, SLC36A2, SLC36A3, SLC36A4, SLC38A1, SLC38A10, SLC38A11, SLC38A2, SLC38A3, SLC38A4, SLC38A5, SLC38A6, SLC38A7, SLC38A8, SLC38A9,
SLC3A1, SLC43A1, SLC43A2, SLC46A1, SLC51A, SLC51B, SLC5A12, SLC5A6, SLC5A8, SLC66A1, SLC6A1, SLC6A11, SLC6A12, SLC6A13, SLC6A14, SLC6A15, SLC6A20, SLC6A5, SLC6A6, SLC6A7, SLC6A8, SLC7A1, SLC7A10, SLC7A13, SLC7A2,
SLC7A3, SLC7A4, SLC7A8, SLCO1C1, TMEM44, TSPO2, UCP2

GO term: carboxylic acid transmembrane transporter activity
Enables the transfer of carboxylic acids from one side of a membrane to the other. Carboxylic acids are organic acids containing one or more carboxyl (COOH) groups or anions (COO-).
Identifier: GO:0046943
Parent terms: is a transmembrane transporter activity
Child terms with annotated genes: sulfur amino acid transmembrane transporter activity (5); beta-alanine transmembrane transporter activity (2); proline:proton symporter activity (2); proline:sodium symporter activity (3); dicarboxylic acid transmembrane transporter activity (50); UDP-glucuronate transmembrane transporter activity (3); monocarboxylic acid transmembrane transporter activity (38); L-ascorbate:sodium symporter activity (2); bile acid transmembrane transporter activity (10); tricarboxylic acid transmembrane transporter activity (4); aromatic amino acid transmembrane transporter activity (6); L-amino acid transmembrane transporter activity (58); gamma-aminobutyric acid transmembrane transporter activity (7); glycine transmembrane transporter activity (8); L-ascorbic acid transmembrane transporter activity (2); secondary active monocarboxylate transmembrane transporter activity (14); branched-chain amino acid transmembrane transporter activity (7); alanine transmembrane transporter activity (11); ATPase-coupled carboxylic acid transmembrane transporter activity (2); D-amino acid transmembrane transporter activity (1); S-adenosyl-L-methionine:S-adenosyl-L-homocysteine antiporter activity (1)
